Set: preribosome, small subunit precursor
Species: Homo sapiens
Database: Harmonizome dataset GO Cellular Component Annotations 2025
Description: A preribosomal complex consisting of 20S pre-rRNA, ribosomal proteins including late-associating small subunit proteins, and associated proteins; a precursor of the eukaryotic cytoplasmic small ribosomal subunit. (Gene Ontology, GO_0030688)
Link: http://amigo.geneontology.org/amigo/term/GO:0030688
Set type: cellular component
Association: gene-cellular component associations from curated gene annotations
Measurement: association by literature curation

Genes (10):
UTP20 NOB1 RIOK2 LTV1 NOP9 NOP14 NOC4L RIOK3 RIOK1 BYSL
